CCAAT-binding factor complex
Aspergillus nidulans FGSC A4, Gene Ontology annotations

A heteromeric transcription factor complex that binds to the CCAAT-box upstream of promoters; functions as both an activator and a repressor, depending on its interacting cofactors. Typically trimeric consisting of NFYA, NFYB and NFYC subunits. In Saccharomyces, it activates the transcription of genes in response to growth in a nonfermentable carbon source and consists of four known subunits: HAP2, HAP3, HAP4 and HAP5.

Identifier: GO:0016602
Parent terms: is a RNA polymerase II transcription regulator complex
Aspect: cellular component
Evidence codes: IBA biological aspect of ancestor; IDA direct assay; IEA electronic annotation

Genes annotated directly (2):
- hapE (CCAAT-binding factor complex subunit HapE): part of, IDA PMID:9858535; IBA; IEA
- hapB (transcription activator HAP2): part of, IBA; IEA
